# recurrent viral infections

Organism: Homo sapiens
Source: Harmonizome dataset GWASdb SNP-Phenotype Associations
Set type: phenotype
Association: gene-phenotype associations by manual GWAS curation
Measurement: genetic association by data aggregation from genome-wide association and other genetic association studies

Increased susceptibility to viral infections, as manifested by recurrent episodes of viral infection. (Human Phenotype Ontology, HP_0004429)

Genes (105):
TOMM40, PRNP, ABCA7, CRHR1, SNCA, MS4A6A, CLU, PPP1R12B, CD2AP, SLC2A13, CHN2, ANK3, CCDC62, ZBTB38, CSMD2, CPEB4, MFHAS1, SERPINA1, CR1, CSMD1, PCSK6, PDE6C, EPHX1, MORC1, MYO5A,
SLC12A9, SHISA6, LRRC4C, OCA2, FRA10AC1, MBTPS2, BMAL2, UGT2B7, ANKMY2, CTNNA2, HTT, GRIK2, DAGLA, DZANK1, ANO4, COL23A1, CPQ, NCK2, GAS7, NXPH2, IL40, MCHR2, SRPK1, LARP6, GRK5,
CHST11, LY86-AS1, LHFPL5, RBMS3, PLCXD3, IL18R1, SLC9A4, WIPF3, ADAMTS12, ZNF415, ULK4, ITPKB, NOC3L, GABBR2, SEC13, SCHIP1, DNAJC24, TAF5L, BACH2, SLC6A13, PALM2AKAP2, RBM11, HIP1, CAMK2D, PROM1,
NPAS3, SQOR, ADA2, TESPA1, SCAI, NRXN3, MAPK4, ANO3, IPCEF1, IL1RAP, RBFOX1, SLIT1, CACNA1E, C2CD2, KIF20B, SCGB1D2, CORIN, KLHL7, MVK, RUBCN, BANK1, ITFG1, PANK1, ELP1, SETBP1,
ZFPM2, ADAM22, GP6, ROPN1, BCAT1

Link: http://jjwanglab.org/gwasdb/gwasdb2/gwasdb2/go_trait/HP:0004429
